Organism: Mus musculus
Source: miEAA, GO Annotations indirect mature

microRNAs (2):
mmu-miR-301b-3p mmu-miR-541-5p

microRNA set: CD4-positive, alpha-beta T cell costimulation (GO:0035783)
